Gene set: GOBP_INTRACELLULAR_GLUTAMATE_HOMEOSTASIS
Species: Mus musculus
Database: MSigDB 2026.2.Mm, GO biological process
Description: intracellular glutamate homeostasis
Exact source: GO:0090461

Members (10):
Acacb Fmr1 Gls Grm2 Kctd7 Nags Nr1h4 Slc1a1 Slc25a12 Slc7a11
